Plasmacytoid dentritic cells, Lymph node
Homo sapiens, singleCellBase

Papers: Human germinal centres engage memory and naive B cells after influenza vaccination
Tissue: Lymph node

Markers, PMID 32866963 (2):
- CLEC4C (C-type lectin domain family 4 member C)
- IL3RA (interleukin 3 receptor subunit alpha)
